METHDILAZINE
Homo sapiens, DSigDB

Evidence: approved drug, PubChem bioassay activity

Targets (2):
- KCNH2 (potassium voltage-gated channel subfamily H member 2)
- HRH1 (histamine receptor H1)
